Phenotype: oxidative stress resistance: decreased (lapachol)
Species: Saccharomyces cerevisiae S288C
Database: Saccharomyces Genome Database phenotype annotations
Parent terms: is a oxidative stress resistance: decreased

Genes whose perturbation gives this phenotype (1):
- SOD1 (superoxide dismutase SOD1): null, classical genetics, 30-fold increase in ROS formation as measured by fluorescence in stressed versus non-stressed cells  PMID:31183610
